P2X purinoceptor 3 (P2RX3)
Therapeutic Target Database, clinical trial target

Gene: P2RX3
Synonyms: P2X3 receptor; P2X3; P2RX3; ATP-gated ion channel P2X(3)
Class: ATP-gated P2X receptor cation channel
Function: Receptor for ATP that acts as a ligand-gated ionchannel.

Drugs by highest clinical status
Phase 3: Gefapixant (inhibitor)
Phase 2: BAY-1902607 (inhibitor)
Phase 1/2: BAY 1902607
Phase 1: AF-130 (antagonist); BAY-1817080 (inhibitor); BAY 1817080
Investigative: LVAYPWT (inhibitor); MK-3901 (antagonist); Cyclic LVVYPWT (inhibitor); AF353 (antagonist); RO3 (antagonist); LAVYPWT (inhibitor); LVVAPWT (inhibitor); LVVYPWT (inhibitor); [3H]A317491 (antagonist); AVVYPWT (inhibitor); TNP-ATP (antagonist); ISOPPADS (inhibitor); BzATP (agonist)
